Organism: Mus musculus
Source: Enrichr library Allen Brain Atlas
Set type: genes expressed above or below the brain average in a brain structure
Resource: http://www.brain-map.org/

Up-regulated or higher (301):
Grb7, Atp8b1, Hmox1, Shq1, Efna4, Bcs1l, Dcbld1, Samd3, Zcwpw1, OR1I1, Cripto, Spdya, Vac14, Wee2, Evi2a, Tmem125, Enox2, Gcnt1, Cd302, Tmub1, Cd200r1, Hunk, Tbx6, Nup210l, Il1rl1,
Prmt3, Col9a1, Tmigd1, C8ORF33, Gstm3, Chpt1, Kcna10, Mrps35, Col14a1, Itpripl1, CSHL1, B3galt4, Spsb2, Rwdd2b, Lmo1, Lsm2, Nme6, Samd11, Cdcp2, Prss37, Atpsckmt, Stk11ip, Mlana, Nrap, Fes,
Pappa, Fam89b, Htr6, Adamdec1, Gcsh, Or52b4, Slc17a2, Ano4, Cox16, Clec11a, Cnn1, Cav1, Bpifb1, Tmem53, Lgsn, Pgr, Lgals1, Gpn3, Tmprss3, Krcc1, Mospd1, Ung, Fbxo32, Cln3, Zfp750,
E2f2, Wnt8b, Sowahd, Ocm, Btbd1, Stk31, Mmp3, Slc28a2, Slc18a3, Stambpl1, Hspb2, Tm7sf2, Tchhl1, Cyb5d1, Itga1, Cr2, Ctxn2, Lair1, Elovl5, Creb3l1, P2ry2, Cyp1b1, Atg7, Steap4, Abhd11,
Rps13, Slco1c1, Adgrg7, Ubqlnl, Cmtm3, Fgd6, Wnt10b, Dlgap5, Ankrd49, Cisd2, Ccne2, Tmem207, Adat2, Spaca7, Tnk1, Il36a, C19ORF47, Hsd3b2, Prelid3b, Gsta3, Ar, Slamf7, Adamtsl5, Klhl15, Syt15,
Ptger4, Shroom1, Gcgr, Acoxl, Chad, Tyrp1, OR4C45, Smpd2, Rnaseh2a, Or11h6, Agmat, Plaat3, Mto1, Cdv3, Hsd17b2, TPD52L3, Fars2, Clec4a2, Cyp1a2, Krt25, Surf6, Rwdd4a, Casp14, Stk24, Kcnq4,
Matn1, Cnot6, Siah3, Snx20, Spata16, Nrg4, Eaf2, Klk10, Sbno2, Tlcd2, Prr5, Klhl24, Casp8, Cd48, Thumpd1, Gpr84, Clpb, B3gnt7, Erich1, Adra2b, Llph, C1ql4, Stat1, Pglyrp2, Pip,
Gphb5, Slc16a10, Bfsp2, Itga3, Ythdf2, Zdhhc19, Myc, Prap1, Grin3b, S100b, Insc, Accs, N4bp2, Rab7b, Haus4, Lrat, Icam4, Allc, Dbx1, Dhdh, Sgca, Mrpl12, Gtf3c5, Trib3, Fgfr4,
Scp2, Ints9, Foxl1, Trdn, Cidea, Trmt11, Arrdc5, Tyw1, Creb3l3, Or51i1, Sack1b, Snx8, Kctd15, Diaph3, Ddit4l, Nxnl2, Hoxb9, HLA-A, Spp1, Ubr1, Ttn, Nhlh1, Zfp90, Emilin2, Gstm1,
Kcnk18, Il18rap, Mvk, Xkr9, Gsdmd, TAS2R60, Alkbh4, Gsdme, Rbm4b, Letmd1, Ccs, Zfp296, Opa3, Oas1b, Asb9, Gstm4, Ildr1, Esrrb, Zfp263, Lrriq4, Il22ra1, Tsc22d4, Nat1, Nup42, Ttll9,
Glra4, Relb, Styxl1, Tnfrsf1a, Dnai7, Stk32a, Dbp, Topbp1, Shh, Fkbp11, Klhl8, Mfsd6l, Rubcnl, Popdc3, Nek5, Adh7, Ttc9c, Macrod1, Kcnh6, Irak3, Cideb, Slc7a10, Reg3a, Zfp503, Ccdc116,
Nudt7, Vars1, Nsun3, Smurf1, Slc11a2, Katnip, Pfn3, C3ORF38, Pafah2, Igf2bp3, Calcb, Ppl, Tfb1m, Cysltr2, Parvg, Ccrl2, Coq7, Arhgap22, Baiap2l1, Bhlha9, Pla2g4a, Tmem219, Tmem38b, Zcwpw2, Tsfm,
Zfand2a

Down-regulated or lower (300):
Glipr1l2, Stx5a, C17ORF98, Pcmtd2, Gbe1, Srsf1, Marveld1, Sdc3, Unc80, Hyou1, Pdxp, Fgf13, Pdss1, Xcl1, Rai14, Chchd4, Sycp1, Kctd20, Tob1, C8ORF76, Acvr2b, Usp34, Zfp697, Smpd3, Man1b1,
Gpm6a, Pcdhga10, Fuca1, Qpctl, Usp29, Kdm2a, Uchl5, Tjp1, Etv5, Nlgn1, Kctd14, Kctd12, Pgrmc1, Grip1, As3mt, Pbx2, Ddx5, Or6a2, Trim40, Hpdl, Rnf215, Pcdha11, Prpf38b, Atp6v0a2, Pef1,
Kat2a, Slc2a13, Trmt112, Krtcap3, Alg3, Itch, Crmp1, Srsf6, Xbp1, Ctsf, Stox2, Cebpa, Pdx1, Mettl8, Tub, Il20, Hpcal4, C11ORF74, Safb, Grik1, Ctsg, Grtp1, Syt1, Ralgapb, Mpdz,
Gria1, Sidt2, Eps8l2, Flvcr1, Aldob, Srek1, Pcdh19, Lmtk3, Rs1, Prr14, Spg21, Sri, Snx33, Otof, Unc5d, Zfp512b, Ica1l, Smarcc2, Spata20, Glce, Flrt3, Ccdc138, Taf6, Dclre1a, Nedd8,
Ankrd52, Aplp2, Gnai2, Nr2c2, Lingo2, Ddost, Hdac8, Colgalt1, Kcng3, Arfgap2, Timp2, Clcn1, Zer1, Nop58, Kdm6a, Armc10, Fgf14, Sdc2, Prdm14, Glmn, Ttyh3, Lrrn2, Ahctf1, Rer1, Prrg3,
Agap2, Parvb, Sergef, Ncoa3, Prc1, Prss57, Ero1a, Mmd, Ap3d1, Fgfr3, Atf5, P2ry1, Adcyap1, Klhl36, Drap1, Hnrnph3, Il5ra, Rarg, Dzip3, Tmem67, Map3k15, Ubtf, Sar1a, Pnma2, Clp1,
Unc5c, Neb, Camk1, Bpnt2, Brd2, Nhlrc2, Pum2, Gpr20, Shox2, Etf1, ZNF280B, Phlpp2, Gabbr1, Ddx6, Mtch1, Acvr1b, Fxyd7, Arglu1, Lama4, C6ORF15, Pcdha7, Itga11, Adnp, Dbx2, Nwd1,
Ganab, C12ORF55, Rab12, Nktr, Sap130, Casd1, Pisd, Garnl3, Zfp551, Dpy19l3, Gigyf1, Gbx1, ZNF597, Atxn7l1, Ccdc47, Bbx, Ptpra, Pacc1, Fbxl19, Htatsf1, Csnk2a2, Stag3, Cacna2d1, Themis, Cyld,
Cul4b, Ip6k1, Lca5, Dpp10, Alox15, Bloc1s2, Pprc1, Kynu, Clk4, Adsl, Dctn4, Npas2, Vps33a, Slc71a2, Pdcd4, Rflnb, Ppp1r11, Ribc2, Dnm1, Snx15, Cct2, Zc3h6, Cyyr1, Tmem179b, Osmr,
Mdh1, Cpsf7, Cul1, C1ORF95, Rgs8, Sirt4, Astn1, Krt18, Nrm, Foxj2, Morf4l2, Hps1, Ankrd34a, Kcnf1, Lepr, Gins2, Ldha, Ppt1, Ophn1, Zmym3, Ctdsp2, Gpr55, Cth, Ccdc90b, C2ORF57,
Slc16a5, Zkscan1, Elf1, Set, Sh2d7, Cfp, Chst11, Rprm, Rhbdl1, Oxsr1, Osr2, Gdpd2, Acox1, Fap, Cdc16, Rilpl2, H2ac15, Vrk1, Grik5, Akap8l, Ptpn5, C19ORF44, Qsox2, Lamp3, Retreg2,
Zfp664, Zmym4, LOC102288414, Urm1, Synj2bp, Nlgn3, Slco2a1, Zfp523, Atf7, Zfp207, Setdb1, Gipr, Cntnap3, Zmym5, Ifit1, Uba2, Cutc, Kremen1, Lhx9, Ajap1, Tollip, Kmt5b, Rev3l, Cryzl1, Nrarp

Set: Superior olivary complex
